Golgi to endosome transport
Danio rerio, Gene Ontology annotations

The directed movement of substances from the Golgi to early sorting endosomes. Clathrin vesicles transport substances from the trans-Golgi to endosomes.

Identifier: GO:0006895
Synonyms: Golgi to endosome vesicle-mediated transport; TGN to endosome transport; trans-Golgi to endosome transport
Parent terms: is a post-Golgi vesicle-mediated transport; is a cytosolic transport
Aspect: biological process
Evidence codes: IBA biological aspect of ancestor; IEA electronic annotation

Genes annotated directly (3):
- sort1a (sortilin 1a): involved in, IBA
- sys1 (SYS1 golgi trafficking protein): involved in, IBA
- sort1b (sortilin 1b): involved in, IBA

Genes annotated directly: involved in, IEA (4):
- ap1ar (adaptor related protein complex 1 associated regulatory protein)
- dop1a (DOP1 leucine zipper like protein A)
- rab14l (RAB14, member RAS oncogene family, like)
- dop1b (DOP1 leucine zipper like protein B)
